synaptic vesicle recycling
Homo sapiens, Gene Ontology annotations

The trafficking of synaptic vesicles from the pre-synaptic membrane so the vesicle can dock and prime for another round of exocytosis and neurotransmitter release. Recycling occurs after synaptic vesicle exocytosis, and is necessary to replenish presynaptic vesicle pools, sustain transmitter release and preserve the structural integrity of the presynaptic membrane. Recycling can occur following transient fusion with the presynaptic membrane (kiss and run), or via endocytosis of presynaptic membrane.

Identifier: GO:0036465
Parent terms: is a transport; is a establishment of localization in cell; part of synaptic vesicle cycle
Child terms with annotated genes: synaptic vesicle recycling via endosome (6); synaptic vesicle endocytosis (52)
Aspect: biological process
Evidence codes: IBA biological aspect of ancestor; IDA direct assay; IEA electronic annotation; IMP mutant phenotype; ISS sequence or structural similarity; NAS non-traceable author statement; TAS traceable author statement

Genes annotated directly (17):
- AP3B2 (adaptor related protein complex 3 subunit beta 2): involved in, NAS PMID:15537701
- AP3D1 (adaptor related protein complex 3 subunit delta 1): involved in, NAS PMID:15537701
- AP3M2 (adaptor related protein complex 3 subunit mu 2): involved in, NAS PMID:15537701
- AP3S1 (adaptor related protein complex 3 subunit sigma 1): involved in, NAS PMID:15537701
- AP3S2 (adaptor related protein complex 3 subunit sigma 2): involved in, NAS PMID:15537701
- DNAJC6 (DnaJ heat shock protein family (Hsp40) member C6): involved in, ISS; IEA
- GIT1 (GIT ArfGAP 1): involved in, IBA
- GIT2 (GIT ArfGAP 2): involved in, IBA
- PLD2 (phospholipase D2): involved in, TAS PMID:24252804
- RAB3A (RAB3A, member RAS oncogene family): involved in, ISS (occurs in hippocampal neuron)
- RAB5A (RAB5A, member RAS oncogene family): involved in, IDA PMID:16141272
- SH3GL1 (SH3 domain containing GRB2 like 1, endophilin A2): involved in, IEA
- SYNJ1 (synaptojanin 1): involved in, IMP PMID:18093523
- SYT1 (synaptotagmin 1): involved in, IEA
- SYT7 (synaptotagmin 7): involved in, ISS
- WNT3A (Wnt family member 3A): involved in, TAS (occurs in presynapse) PMID:22988876
- WNT7A (Wnt family member 7A): involved in, TAS (occurs in presynapse) PMID:22988876

Complexes and other annotated entities (2):
- Neuronal AP-3 Adaptor complex, sigma3b variant: involved in, NAS PMID:15537701
- Neuronal AP-3 Adaptor complex, sigma3a variant: involved in, NAS PMID:15537701

Further genes annotated to more specific terms (45):
- BLOC1S6 (biogenesis of lysosomal organelles complex 1 subunit 6)
- CANX (calnexin)
- CAPN2 (calpain 2)
- NLGN3 (neuroligin 3)
- STON1 (stonin 1)
- SCRIB (scribble planar cell polarity protein)
- ARF6 (ARF GTPase 6)
- DIAPH1 (diaphanous related formin 1)
- SNCB (synuclein beta)
- AP1G1 (adaptor related protein complex 1 subunit gamma 1)
- AMPH (amphiphysin)
- PACSIN1 (protein kinase C and casein kinase substrate in neurons 1)
- GAK (cyclin G associated kinase)
- FCHO2 (FCH and mu domain containing endocytic adaptor 2)
- SNCG (synuclein gamma)
- ITSN1 (intersectin 1)
- CTBP1 (C-terminal binding protein 1)
- STON2 (stonin 2)
- PIK3C3 (phosphatidylinositol 3-kinase catalytic subunit type 3)
- CLTA (clathrin light chain A)
- BTBD8 (BTB domain containing 8)
- VAMP2 (vesicle associated membrane protein 2)
- AP2S1 (adaptor related protein complex 2 subunit sigma 1)
- OPHN1 (oligophrenin 1)
- ITSN2 (intersectin 2)
- SYNJ2 (synaptojanin 2)
- CLTB (clathrin light chain B)
- MX2 (MX dynamin like GTPase 2)
- AP2B1 (adaptor related protein complex 2 subunit beta 1)
- SH3GL2 (SH3 domain containing GRB2 like 2, endophilin A1)
- MX1 (MX dynamin like GTPase 1)
- DNM2 (dynamin 2)
- RAB27B (RAB27B, member RAS oncogene family)
- STX1A (syntaxin 1A)
- EPS15L1 (epidermal growth factor receptor pathway substrate 15 like 1)
- BLTP1 (bridge-like lipid transfer protein family member 1)
- AP2A2 (adaptor related protein complex 2 subunit alpha 2)
- DNM3 (dynamin 3)
- BIN1 (bridging integrator 1)
- CDK5 (cyclin dependent kinase 5)
- SNCA (synuclein alpha)
- AP2A1 (adaptor related protein complex 2 subunit alpha 1)
- DNM1 (dynamin 1)
- AP2M1 (adaptor related protein complex 2 subunit mu 1)
- PIP5K1C (phosphatidylinositol-4-phosphate 5-kinase type 1 gamma)
